Episodic vomiting
Homo sapiens, DisGeNET, all sources

UMLS: C1838993
Class: Finding

Score 0.1 to 0.3 (43):
ABCD1 KRIT1 DDC FLNC GK HMGCL INHBA IVD MT-ATP6 MT-TC MT-CO1 MT-CO2 MT-CO3 MT-CYB MT-ND1 MT-ND2 MT-ND3 MT-ND4 MT-ND5 MT-ND6 MT-TF MT-TK MT-TL1 MT-TQ MT-TS1
MT-TS2 MT-TV MT-TW NTRK2 PTPN11 SLC25A15 SRCAP PDCD10 CLASP1 COQ2 PNPLA8 PDSS2 FIGNL1 CCM2 SHANK3 ALG11 D2HGDH RNU4ATAC
